Transcription factor: ZBTB5 (zinc finger and BTB domain containing 5)
Species: Homo sapiens
Database: ChEA3 tissue library, urinary
Content: genes co-expressed with the factor in samples of this tissue

Co-expressed genes (300):
ZMYM3, KDM2B, EFNB3, WT1, TGIF2, IL17RD, MAML1, UNC5C, PIP4K2B, WASF3, RBFOX2, MEX3C, ROBO2, ZNF300, COL26A1, TEAD2, ZCCHC3, GPC3, CRACD, NREP, NEO1, BMP7, ZNF423, CRIPTOP7, CACHD1,
MEX3A, RBM15B, TSPYL4, PTK7, BCL9, HOXD11, ZNF516, EFS, GPR161, KIAA0753, PLEKHG2, SMARCD1, DGKK, AUTS2, USP22, GOLGA2P7, ILF3, ZNF251, EMID1, MN1, MEST, FBN3, ZNF84, MEX3B, TIA1,
TENM4, VANGL2, NR2F1, NOTCH2, ROBO1, PLCG1, NYNRIN, DACH1, ZBTB34, SLIT1, JADE3, KLHL14, ITM2C, CCDC88C, FGD1, PKDCC, FAM171A2, RCOR2, COL9A1, EIF3L, SPSB4, STMN1, ADGRL1, MSL1, GDF11,
SCUBE3, TCF3, PRDX3P3, COL2A1, KCTD15, TSTD2, UNC5B, ZNF496, ZNF202, MDK, B4GALNT4, RTL6, MAGED4B, ZBTB26, LYPD1, CDH20, KLHDC10, HOXD10, LRRC4B, TCF12, MFHAS1, SMAD9, ADAMTS15, WDR6, RNF144A,
BRSK1, SLC32A1, IGF2BP2, ALDH1A2, TMCC3, PRRC2B, PNMA8A, INPP5F, UBTD2, DCAF5, PBX2, DCAF7, LRP4, SMO, ADGRL2, SALL1, DIDO1, NFATC4, CPSF7, WDR82, TMEFF1, PCDHB15, HS3ST3B1, DPP10, KDM3B,
GPR173, MFAP2, ZNF532, HEPH, CNTFR, KBTBD2, ST8SIA2, PCDH18, PHF13, MARCKSL1, CPXM1, PHF2, SSBP3, LMX1B, ATXN7L3B, ZBTB12, TP53BP1, CUL7, C20orf96, CBX5, STOX1, RTL5, ID4, GTF2IRD1, DOC2B,
ROR2, TRIM45, NCAM1, RP11-366M4.14, BRD3, PDCD7, ZNF770, JPH4, DCC, CBX2, CECR2, FRAS1, EHMT2, PARD6G, BAHCC1, SAMD1, ZSCAN9, SPIN1, ZBTB39, HNRNPA0, PIANP, SELENOV, NPIPA1, USP42, MEIS1,
CCAR2, SYNGAP1, ETV4, SLC35E2B, MAGEL2, UNCX, CRABP2, CSRNP2, CAMSAP1, FBN2, ZBTB10, GLI2, BUD13, SPTB, KDM5B, PRTG, FBXO10, DCHS1, TCAF1, SMAD4, SIX2, KLF12, LAMA1, ZCCHC14, CIC,
ZNF354C, H2AZ2, SINHCAF, ZSCAN26, ACIN1, PATZ1, ARL5B, GID8, FREM1, SUGP2, TNKS, ZNF521, IP6K2, KLHL25, WDR86, SPPL3, ADNP2, RNMT, CNTN5, NNAT, ARHGAP33, HSDL1, FOXC2, ITGA8, HOXC4,
SFPQ, SAMD11, ZNF219, TCF7L1, ZNF318, SOX12, IST1, ATAT1, NASP, PNMA3, C2CD4C, YPEL1, EMILIN3, EYA1, ZNF618, NTRK2, HNRNPDL, AC138969.4, FAM168B, PCDHB10, PLPPR3, CUX2, SMARCE1, ZNF740, OPCML,
SHROOM3, MEOX1, TMEM100, ABL1, GABBR1, SULT1E1, SOCS7, CDK5RAP2, GLI3, DENND5B, GIGYF1, DNMT3A, MACROH2A2, ASXL1, LRRC30, NAALAD2, PCDHGC3, MYH10, COL13A1, IGDCC3, HOXA5, KIF26B, NLGN2, CLIP3, TENT4A,
ECEL1, DOT1L, ZIK1, SALL2, ZNF263, ZBED4, REC8, TRIL, MLLT1, RP11-57G22.1, CEP95, CTDSP2, ADAMTS7, FZD7, NAP1L1, CRKL, RBM12, RP11-325P15.1, WASF2, YY1, WNK2, NCOA5, CACNB3, MBTD1, ADGRA3
